Organism: Homo sapiens
Source: Enrichr library PFOCR Pathways 2023
Set type: genes read from a pathway figure of a published paper
Resource: https://pfocr.wikipathways.org/

Genes (19):
SMAD3 C1QB JAG1 SMAD2 TLR4 TLR1 CD84 NOTCH4 SMAD5 ITGB2 JAG2 SMAD1 C1QA NOTCH3 TLR6 ITGB4 EGFL7 MMP13 TLR2

Set: PMC6363221 F9
Study: PMC6363221
